Organism: Homo sapiens
Source: Rat Genome Database disease ontology annotations
Evidence codes: IAGP association of genotype and phenotype; ISS sequence or structural similarity

Genes annotated directly (1):
- BLOC1S3 (biogenesis of lysosomal organelles complex 1 subunit 3): IAGP from ClinVar; IAGP from OMIM; IAGP from ClinVar PMID:24033266; 3 more

Disease: Hermansky-Pudlak syndrome 8
A Hermansky-Pudlak syndrome that has material basis in homozygous mutation in the BLOC1S3 gene on chromosome 19q13.
Identifier: DOID:0060546
Synonyms: BLOC1S3-related condition; HPS8
Parent terms: is a Hermansky-Pudlak syndrome
